Gene list: Cytarabine
Species: Homo sapiens
Database: Harmonizome dataset CTD Gene-Chemical Interactions
Description: A pyrimidine nucleoside in which cytosine is attached to D-arabinofuranose via a beta-N(1)-glycosidic bond. (Chemical Entities of Biological Interest Ontology, CHEBI_28680)
Link: http://ctdbase.org/detail.go?type=chem&acc=D003561
Set type: chemical
Association: gene-chemical associations by manual literature curation
Measurement: association by literature curation

Genes (51):
B2M, BCL2, TUBB3, CDKN1A, H2AX, TNFSF10, BID, TYMS, TP53, RELA, TK1, XIAP, PRL, ARL6IP5, TRPV1, IL6, KMT2A, PLCB2, TIMP3, SLC28A1, TNF, TNFRSF10B, F2, PARP1, CALB1,
BAX, NES, DCK, GAPDH, PRKCZ, CASP8, ABCB1, SNCA, PTEN, TK2, MAP2, MCL1, TH, PLG, CHAT, MTHFR, CASP3, GSTM1, SLC29A1, BCL2L1, VDR, LYL1, NPPB, PAX6, ABCC1,
BBC3
